# AR

Organism: Homo sapiens
Source: Enrichr library Transcription Factor PPIs
Set type: proteins that physically interact with the named protein or belong to its complex

Genes (271):
ACTB, ACTN2, ADAM10, AHR, AKT1, APOL2, APPBP2, ARID5A, ATF2, ATRX, AURKA, BAG1, BRCA1, BTG2, CALM1, CALR, CASP1, CASP3, CASP7, CASP8, CAV1, CCND1, CCNE1, CCNH, CDC25A,
CDC25B, CDC37, CDK1, CDK6, CDK7, CDK9, CEBPA, CEBPB, COPS2, COX5B, CREBBP, CTDSP2, CTNNB1, CTNNBIP1, CUL4B, DAP3, DAXX, DCAF6, DCC, DDB2, DDC, DENND5A, DNAJC7, E2F1, E2F4,
EFCAB6, EGFR, EGR1, ENO2, EP300, ERCC2, ERG, ESR1, ETV5, FHL2, FKBP4, FKBP5, FLNA, FOS, FOXA1, FOXO1, GADD45GIP1, GAK, GAPDH, GATA3, GATA4, GRIP1, GSK3A, GSK3B, GSN,
GTF2F1, GTF2F2, GTF2H2, HDAC1, HDAC3, HDAC4, HDAC7, HHAT, HIF1A, HIPK3, HMGB1, HMGB2, HNF4A, HSP90AA1, HSPA1A, HSPB2, IARS1, IDE, IFI16, IL6ST, IRF1, JMJD1C, JUN, KAT2B, KAT5,
KAT7, KDM1A, KDM3A, KDM4A, KDM4C, KDM4D, KDM5B, KIF1A, KIFAP3, KLK2, KLK3, LATS2, MAGEA11, MAK, MAPK1, MAPK14, MAPK3, MAPK8, MDM2, MDN1, MED1, MED12L, MED14, MED24, MLH3,
MYBBP1A, NCOA1, NCOA2, NCOA3, NCOA4, NCOA6, NCOR1, NCOR2, NFKB1, NISCH, NLRP10, NONO, NPAS2, NR0B1, NR0B2, NR2C1, NR2C2, NR3C1, NR3C2, NR5A1, NRIP1, NSD1, NSD2, PA2G4, PAK1,
PAK6, PARK7, PARP1, PATZ1, PAX3, PAX5, PAX6, PELP1, PHB1, PIAS1, PIAS2, PIAS3, PIAS4, PIK3R1, PKLR, PMEPA1, PNRC1, PNRC2, POU2F1, POU2F2, POU5F1, PPID, PPP5C, PRDX1, PRKCA,
PRKDC, PRMT1, PRPF6, PSMC3, PSMC3IP, PSPC1, PTEN, PXN, RAC3, RACK1, RAD54L2, RAD9A, RAF1, RAN, RANBP9, RB1, RBAK, RCHY1, REL, RELA, REPS2, RNASEL, RNF14, RNF20, RNF4,
RNF40, RNF6, RPS6KA3, RREB1, RUNX1, RUNX2, RUVBL1, SART3, SELENBP1, SETD7, SFPQ, SIN3A, SIN3B, SIRT1, SLC25A4, SMAD1, SMAD3, SMAD4, SMARCA2, SMARCA4, SMARCC1, SMARCD1, SMARCE1, SP1, SPDEF,
SPOP, SRC, SRCAP, SREBF1, SRY, STAT3, STUB1, SUMO1, SVIL, TAB2, TADA3, TAF1, TBL1XR1, TBP, TCF3, TCF4, TDG, TGFB1I1, TGIF1, TLE5, TLX3, TMF1, TNK2, TP53, TRIM24,
TRIM3, TRIM68, TRIP4, TSG101, UBC, UBE2I, UBE3A, USP10, USP26, UXT, WDR77, WIPI1, XRCC5, XRCC6, YWHAQ, ZBTB1, ZBTB16, ZMIZ1, ZMIZ2, ZNF318, ZNF451
